Organism: Homo sapiens
Source: miEAA, miRPathDB WikiPathways mature

microRNAs (8):
hsa-miR-1181, hsa-miR-133b, hsa-miR-200a-3p, hsa-miR-124-5p, hsa-miR-140-5p, hsa-miR-206, hsa-miR-4746-3p, hsa-miR-29b-1-5p

microRNA set: Dopaminergic Neurogenesis
